GLTP
Homo sapiens, miEAA, miRTarBase mature

microRNAs (29):
- hsa-miR-6843-3p
- hsa-miR-6131
- hsa-miR-764
- hsa-miR-588
- hsa-miR-3934-5p
- hsa-miR-129-5p
- hsa-miR-26b-5p
- hsa-miR-3663-5p
- hsa-miR-125a-3p
- hsa-miR-26a-5p
- hsa-miR-1224-3p
- hsa-miR-371a-5p
- hsa-miR-548s
- hsa-miR-371b-5p
- hsa-miR-5697
- hsa-miR-373-3p
- hsa-miR-373-5p
- hsa-miR-6848-3p
- hsa-miR-4701-5p
- hsa-miR-484
- hsa-miR-616-5p
- hsa-miR-196a-5p
- hsa-miR-4465
- hsa-miR-640
- hsa-miR-372-5p
- hsa-miR-4755-3p
- hsa-miR-1297
- hsa-miR-4435
- hsa-miR-3187-3p
